Organism: Homo sapiens
Source: Harmonizome dataset GeneSigDB Published Gene Signatures
Set type: PubMedID
Association: gene-PubMedID associations by PubMedID of publication reporting gene signature
Measurement: association by data aggregation

Genes (15):
JUP SCMH1 CD74 CD19 CD24P4 INSR LILRA6 CD6 HLA-DMB MEF2C CTBP2 RAI14 EGLN1 RGS10 TSPAN13

Gene list: 15152267-TableS4
Study: PMID:15152267
Link: http://genesigdb.org/genesigdb/signaturedetail.jsp?signatureId=15152267-TableS4
